# NONHSAG044655

Organism: Homo sapiens
Source: miEAA, NPInter precursor

microRNAs (4):
hsa-mir-107, hsa-mir-29c, hsa-mir-6807, hsa-mir-6838
